fat
Homo sapiens, Harmonizome dataset Phosphosite Textmining Biological Term Annotations

Set type: biological term
Association: protein-biological term associations by occurrence of biological term in abstracts of publications describing phosphosite on protein
Measurement: association by text-mining

Genes (66):
- MAPK8 (mitogen-activated protein kinase 8)
- STXBP3 (syntaxin binding protein 3)
- MTOR (mechanistic target of rapamycin kinase)
- PPARG (peroxisome proliferator activated receptor gamma)
- ETS2 (ETS proto-oncogene 2, transcription factor)
- MARCKS (myristoylated alanine rich protein kinase C substrate)
- PCNA (proliferating cell nuclear antigen)
- PLIN1 (perilipin 1)
- MAPK14 (mitogen-activated protein kinase 14)
- NR2C2 (nuclear receptor subfamily 2 group C member 2)
- CAMK2B (calcium/calmodulin dependent protein kinase II beta)
- ACACB (acetyl-CoA carboxylase beta)
- PIKFYVE (phosphoinositide kinase, FYVE-type zinc finger containing)
- TBC1D4 (TBC1 domain family member 4)
- MAPK1 (mitogen-activated protein kinase 1)
- RPS6KB1 (ribosomal protein S6 kinase B1)
- CEACAM1 (CEA cell adhesion molecule 1)
- SNX18 (sorting nexin 18)
- RPS6 (ribosomal protein S6)
- CREB1 (cAMP responsive element binding protein 1)
- FOXO1 (forkhead box O1)
- GSK3B (glycogen synthase kinase 3 beta)
- STK11 (serine/threonine kinase 11)
- FASN (fatty acid synthase)
- PRKAA1 (protein kinase AMP-activated catalytic subunit alpha 1)
- ACACA (acetyl-CoA carboxylase alpha)
- CTNNB1 (catenin beta 1)
- IRS1 (insulin receptor substrate 1)
- CLASP2 (cytoplasmic linker associated protein 2)
- CDK5 (cyclin dependent kinase 5)
- SREBF1 (sterol regulatory element binding transcription factor 1)
- CAMK2A (calcium/calmodulin dependent protein kinase II alpha)
- C5AR2 (complement C5a receptor 2)
- MAPK3 (mitogen-activated protein kinase 3)
- NRIP1 (nuclear receptor interacting protein 1)
- EIF4EBP1 (eukaryotic translation initiation factor 4E binding protein 1)
- PRKACA (protein kinase cAMP-activated catalytic subunit alpha)
- STXBP4 (syntaxin binding protein 4)
- NOS3 (nitric oxide synthase 3)
- PRKAA2 (protein kinase AMP-activated catalytic subunit alpha 2)
- EP300 (EP300 lysine acetyltransferase)
- AKT1 (AKT serine/threonine kinase 1)
- ATM (ATM serine/threonine kinase)
- CEBPB (CCAAT enhancer binding protein beta)
- LIPE (lipase E, hormone sensitive type)
- INSR (insulin receptor)
- PRKAB1 (protein kinase AMP-activated non-catalytic subunit beta 1)
- ADRB2 (adrenoceptor beta 2)
- SLC2A4 (solute carrier family 2 member 4)
- MAPT (microtubule associated protein tau)
- ACLY (ATP citrate lyase)
- CDH5 (cadherin 5)
- TP53 (tumor protein p53)
- MLXIPL (MLX interacting protein like)
- GRIN1 (glutamate ionotropic receptor NMDA type subunit 1)
- PPARGC1A (PPARG coactivator 1 alpha)
- TFAP2A (transcription factor AP-2 alpha)
- SYN1 (synapsin I)
- IKBKB (inhibitor of nuclear factor kappa B kinase subunit beta)
- PRKCA (protein kinase C alpha)
- FOXO3 (forkhead box O3)
- GRIA1 (glutamate ionotropic receptor AMPA type subunit 1)
- MAPK7 (mitogen-activated protein kinase 7)
- GYS1 (glycogen synthase 1)
- CAVIN1 (caveolae associated protein 1)
- PTK2 (protein tyrosine kinase 2)
